# thiamine pyrophosphate binding

Organism: Bos taurus
Source: Gene Ontology annotations
Aspect: molecular function
Evidence codes: IBA biological aspect of ancestor; IEA electronic annotation; ISS sequence or structural similarity

Binding to thiamine pyrophosphate, the diphosphoric ester of thiamine. Acts as a coenzyme of several (de)carboxylases, transketolases, and alpha-oxoacid dehydrogenases.

Genes annotated directly (8):
- OGDH (oxoglutarate dehydrogenase): enables, IEA; ISS
- OGDHL (oxoglutarate dehydrogenase L): enables, IEA
- DHTKD1 (dehydrogenase E1 and transketolase domain containing 1): enables, IEA
- HACL1 (2-hydroxyacyl-CoA lyase 1): enables, IEA; IBA
- TKT (transketolase): enables, IBA
- TKTL1 (transketolase like 1): enables, IBA
- TKTL2 (transketolase like 2): enables, IBA
- HACL2 (2-hydroxyacyl-CoA lyase 2): enables, IEA

Identifier: GO:0030976
Synonyms: aneurine pyrophosphate binding; cocarboxylase binding; diphosphothiamin binding; thiamin pyrophosphate binding; TPP binding
Parent terms: is a vitamin binding; is a anion binding; is a cation binding; is a quaternary ammonium group binding; is a heterocyclic compound binding; is a sulfur compound binding
